# regulation of synaptic plasticity

Organism: Danio rerio
Source: Gene Ontology annotations
Aspect: biological process
Evidence codes: IBA biological aspect of ancestor; ISS sequence or structural similarity

A process that modulates synaptic plasticity, the ability of synapses to change as circumstances require. They may alter function, such as increasing or decreasing their sensitivity, or they may increase or decrease in actual numbers.

Genes annotated directly: involved in, IBA (4):
sipa1l1 lzts1 jph3a jph3b

Genes annotated directly: involved in, ISS (4):
npas4a, kat2a, atf4a, si:ch211-51h9.6

Further genes annotated to more specific terms (21):
camk2b1 camk2b2 camk2d1 camk2d2 camk2g1 crhr2 fxr1 grin2aa grin2bb grin2ca neurl1aa neurl1ab nptx2b nsmfa nsmfb rgs14a shisa9a shisa9b si:dkey-175g6.2 slc24a1 slc24a2b

Identifier: GO:0048167
Parent terms: is a modulation of chemical synaptic transmission; is a regulation of biological quality
Child terms with annotated genes: regulation of neuronal synaptic plasticity (14); long-term synaptic potentiation (7); long-term synaptic depression (2); regulation of long-term synaptic potentiation (2)
